GO term: H2A-H2B histone complex chaperone activity
Species: Aspergillus nidulans FGSC A4
Database: Gene Ontology annotations
Description: A histone chaperone that carries a H2A-H2B histone complex.
Identifier: GO:0000511
Synonyms: H2A-H2B histone carrier activity
Parent terms: is a histone chaperone activity
Aspect: molecular function
Evidence codes: IBA biological aspect of ancestor; IEA electronic annotation

Genes annotated directly (2):
- nap1 (histone chaperone NAP1): enables, IEA
- spt16 (chromatin-remodeling protein SPT16): contributes to, IBA
